# hsa-miR-1912

Organism: Homo sapiens
Source: Harmonizome dataset TargetScan Predicted Conserved microRNA Targets
Set type: microRNA
Association: target gene-microRNA associations predicted using conserved miRNA seed sequences
Measurement: association by computational motif search

microRNA 1912. microRNAs (miRNAs) are short (20-24 nt) non-coding RNAs that are involved in post-transcriptional regulation of gene expression in multicellular organisms by affecting both the stability and translation of mRNAs. miRNAs are transcribed by RNA polymerase II as part of capped and polyadenylated primary transcripts (pri-miRNAs) that can be either protein-coding or non-coding. The primary transcript is cleaved by the Drosha ribonuclease III enzyme to produce an approximately 70-nt stem-loop precursor miRNA (pre-miRNA), which is further cleaved by the cytoplasmic Dicer ribonuclease to generate the mature miRNA and antisense miRNA star (miRNA*) products. The mature miRNA is incorporated into a RNA-induced silencing complex (RISC), which recognizes target mRNAs through imperfect base pairing with the miRNA and most commonly results in translational inhibition or destabilization of the target mRNA. The RefSeq represents the predicted microRNA stem-loop. [provided by RefSeq, Sep 2009] (NCBI Entrez Gene Database, 100302144)

Genes (221):
TNKS2, UPF1, JPH3, RPS6KA6, CMTR1, ZCCHC2, PDZK1, SASS6, SIRPA, SERF2, WRNIP1, IDE, PBX1, COX15, AKIRIN1, NFS1, SLC34A1, RBMS1, SERAC1, RIMS3, ACVRL1, EXOC5, GCNT2, IGDCC4, ZNF621,
IKZF2, REEP5, JMY, N4BP1, SPIN1, PABIR1, GALNT7, PCSK9, TXNDC15, ST8SIA3, BMPR1A, ROBO2, FMNL2, RCAN2, POU4F1, ATAD2B, XK, NFIX, MAP3K1, PERP, LLGL2, GALNT10, PKNOX2, CAST, OSBPL6,
SF1, ALG9, KRT85, VPS41, SYNPO2, MCIDAS, GDE1, HRH3, KCTD5, NLGN3, PHC1, CDC25A, NAV1, EPAS1, MEF2C, ZNF674, OGFOD2, TAB2, R3HDM2, GRAMD2A, MYLK4, AIFM2, RAB8B, GRAMD1A, NAA25,
SLC35A1, FGF1, GALNTL6, SOX1, ZNF704, FSCN1, GOLGA1, ARHGAP29, TENM2, YOD1, EPM2AIP1, RBM33, MARCHF1, MRAP2, PPM1H, PCYT1B, CACNB4, TMOD3, PSMB8, SAMD5, CLCN5, SETD7, CS, INAVA, NSFL1C,
BICD2, RRAS, ASB4, CDV3, ZNF395, CNP, KCNC1, KCNC4, ZMYM2, TTC14, TEX261, UBE2G1, CDC50B, BHLHE41, HDGF, RCVRN, FFAR2, NPAS3, ANKH, RNF24, ADCY1, CSRNP2, PCGF3, ASB8, TM9SF3,
XPO5, DCAF11, YTHDF3, ETS1, LOC100130705, ERC2, IRF5, UBE2Z, RB1, SH3BP5L, FAM131B, CCDC178, TPM3, IPO9, SEC22B, ST6GAL1, PDE4D, FAM20B, FAM117B, ERC1, ZDHHC18, KRAS, EFNA5, ARF3, USP47,
KPNA6, DNAAF9, HPSE2, JMJD7, MICALL1, SLC2A3, FGF12, LTN1, USP9X, TOB2, DIO3, IGSF9B, PTPA, NUDT4, CNTN2, ALG13, INO80D, ILDR2, SAMD8, MYCBP, DENND5B, NACC2, VANGL1, CDC50A, HTR4,
STK35, CNNM1, WNT7B, ZRANB1, ABHD2, SUSD6, USP22, PEX26, JADE1, ZMAT3, ELK4, KDM2A, ZNF532, SLITRK1, DIXDC1, ATXN1L, BACE1, SPTLC2, PDE1B, KDM5A, BACH2, RNF144B, FHDC1, PPP1R16B, JDP2,
COL26A1, STX3, VAPA, CUX1, NFAT5, KLHL15, CBL, STK16, RBSN, HNRNPA3, CLMN, RTL10, DLG2, SPRY3, SPATS2L, ENAH, ILRUN, AKT2, SPOCK2, SLC24A4, UMPS

Link: http://www.targetscan.org/cgi-bin/targetscan/vert_70/targetscan.cgi?mirg=hsa-miR-1912
